Organism: Canis lupus familiaris
Source: Gene Ontology annotations
Aspect: biological process
Evidence codes: IEA electronic annotation

Genes annotated directly (2):
- GDNF (glial cell derived neurotrophic factor): involved in, IEA
- TOR1A (torsin family 1 member A): involved in, IEA

Further genes annotated to more specific terms (1):
- SNCA (synuclein alpha)

GO term: regulation of dopamine uptake involved in synaptic transmission
Any process that modulates the frequency, rate or extent of the directed movement of the catecholamine neurotransmitter dopamine into a cell.
Identifier: GO:0051584
Synonyms: regulation of dopamine import involved in synaptic transmission
Parent terms: is a regulation of neurotransmitter uptake
Regulates: regulates dopamine uptake involved in synaptic transmission
Child terms with annotated genes: negative regulation of dopamine uptake involved in synaptic transmission (1)
